# GF 109203X (Go 6850)

Organism: Homo sapiens
Source: DSigDB
Evidence: kinase inhibitor profiling, MRC panel

Targets (12):
- CDK2 (cyclin dependent kinase 2): 2.0% of control activity at 10.00uM
- CHEK1 (checkpoint kinase 1): 6.0% of control activity at 10.00uM
- DYRK1A (dual specificity tyrosine phosphorylation regulated kinase 1A): 0.0% of control activity at 10.00uM
- GSK3B (glycogen synthase kinase 3 beta): 2.0% of control activity at 10.00uM
- PHKA2 (phosphorylase kinase regulatory subunit alpha 2): 0.0% of control activity at 10.00uM
- PRKAA2 (protein kinase AMP-activated catalytic subunit alpha 2): 4.0% of control activity at 10.00uM
- PRKCA (protein kinase C alpha): 0.0% of control activity at 10.00uM
- PRKD1 (protein kinase D1): 5.0% of control activity at 10.00uM
- RPS6KA1 (ribosomal protein S6 kinase A1): 0.0% of control activity at 10.00uM
- RPS6KA5 (ribosomal protein S6 kinase A5): 0.0% of control activity at 10.00uM
- RPS6KB1 (ribosomal protein S6 kinase B1): 3.0% of control activity at 10.00uM
- SGK1 (serum/glucocorticoid regulated kinase 1): 1.0% of control activity at 10.00uM
